Organism: Bos taurus
Source: Gene Ontology annotations
Aspect: molecular function
Evidence codes: IBA biological aspect of ancestor; IEA electronic annotation; ISS sequence or structural similarity

Genes annotated directly (4):
- POMC (proopiomelanocortin): enables, IEA
- AGRP (agouti related neuropeptide): enables, ISS
- MRAP2: enables, IEA
- MRAP: enables, IBA

GO term: type 3 melanocortin receptor binding
Binding to a type 3 melanocortin receptor.
Identifier: GO:0031781
Parent terms: is a melanocortin receptor binding
